palmoplantar keratoderma-esophageal carcinoma syndrome
Rattus norvegicus, Rat Genome Database disease ontology annotations

A syndrome characterized by palmoplantar keratoderma and esophageal cancer that has material basis in heterozygous mutation in the RHBDF2 gene on chromosome 17q25.1.

Identifier: DOID:0111506
Synonyms: Bennion-Patterson syndrome; Howell Evans syndrome; keratosis palmaris et plantaris with esophageal cancer; keratosis palmoplantaris-esophageal carcinoma syndrome; keratosis palmoplantaris with esophageal cancer; palmoplantar hyperkeratosis-esophageal carcinoma syndrome
Parent terms: is a autosomal dominant disease; is a syndrome; is a palmoplantar keratosis; is a esophageal cancer
Evidence codes: ISO sequence orthology; ISS sequence or structural similarity

Genes annotated directly (1):
- Rhbdf2 (rhomboid 5 homolog 2): ISO from CTD; ISO from OMIM; ISO from ClinVar PMID:22265016; 1 more
